# GCUGGUG

Organism: Homo sapiens
Source: miEAA, miRBase Seed family mature

microRNAs (1):
hsa-miR-138-5p
